Organism: Saccharomyces cerevisiae S288C
Source: Saccharomyces Genome Database phenotype annotations

Genes whose perturbation gives this phenotype (3):
- PSO2 (DNA cross-link repair protein PSO2): unspecified, classical genetics, UV irradiation PMID:7021318
- REV3 (DNA-directed DNA polymerase): unspecified, classical genetics, UV irradiation PMID:7021318
- RNR4 (ribonucleotide-diphosphate reductase subunit RNR4): unspecified, classical genetics, UV irradiation PMID:7021318

Phenotype: mutation frequency: decreased (methoxsalen)
Parent terms: is a mutation frequency: decreased
